Organism: Homo sapiens
Source: Harmonizome dataset DisGeNET Gene-Disease Associations
Set type: disease
Association: gene-disease associations curated from genetic association studies
Measurement: genetic association by data aggregation from genome-wide association and other genetic association studies

Genes (22):
ACE, ADD1, AGT, B2M, CCHCR1, DBP, ELN, LOXL2, MMP1, MMP3, MMP9, OPRL1, OSBP, REN, SARDH, SDHB, SDS, SELENBP1, SHBG, SORD, TIMP3, TRIO

Set: Isolated Systolic Hypertension
Link: https://www.disgenet.org/browser/0/1/0/C0745133
